DG(18:3n6/0:0/18:3n3)
Homo sapiens, Harmonizome dataset HMDB Metabolites of Enzymes

Link: http://www.hmdb.ca/metabolites/HMDB56303
Set type: metabolite
Association: protein-metabolite associations by manual literature curation
Measurement: association by literature curation

Genes (108):
- AGK (acylglycerol kinase)
- AKAP13 (A-kinase anchoring protein 13)
- ARAF (A-Raf proto-oncogene, serine/threonine kinase)
- ARHGAP29 (Rho GTPase activating protein 29)
- ARHGAP45 (Rho GTPase activating protein 45)
- ARHGEF2 (Rho/Rac guanine nucleotide exchange factor 2)
- ARHGEF28 (Rho guanine nucleotide exchange factor 28)
- AWAT1 (acyl-CoA wax alcohol acyltransferase 1)
- AWAT2 (acyl-CoA wax alcohol acyltransferase 2)
- BRAF (B-Raf proto-oncogene, serine/threonine kinase)
- CDC42BPA (CDC42 binding protein kinase alpha)
- CDC42BPB (CDC42 binding protein kinase beta)
- CDC42BPG (CDC42 binding protein kinase gamma)
- CDIPT (CDP-diacylglycerol--inositol 3-phosphatidyltransferase)
- CDS1 (CDP-diacylglycerol synthase 1)
- CDS2 (CDP-diacylglycerol synthase 2)
- CEL (carboxyl ester lipase)
- CHPT1 (choline phosphotransferase 1)
- CIT (citron rho-interacting serine/threonine kinase)
- DAGLA (diacylglycerol lipase alpha)
- DAGLB (diacylglycerol lipase beta)
- DEF8 (differentially expressed in FDCP 8 homolog)
- DGAT1 (diacylglycerol O-acyltransferase 1)
- DGAT2 (diacylglycerol O-acyltransferase 2)
- DGAT2L6 (diacylglycerol O-acyltransferase 2 like 6)
- DGKA (diacylglycerol kinase alpha)
- DGKB (diacylglycerol kinase beta)
- DGKD (diacylglycerol kinase delta)
- DGKE (diacylglycerol kinase epsilon)
- DGKG (diacylglycerol kinase gamma)
- DGKH (diacylglycerol kinase eta)
- DGKI (diacylglycerol kinase iota)
- DGKK (diacylglycerol kinase kappa)
- DGKQ (diacylglycerol kinase theta)
- GAL3ST1 (galactose-3-O-sulfotransferase 1)
- GMIP (GEM interacting protein)
- KSR1 (kinase suppressor of ras 1)
- KSR2 (kinase suppressor of ras 2)
- LIPC (lipase C, hepatic type)
- LIPE (lipase E, hormone sensitive type)
- LIPF (lipase F, gastric type)
- LIPG (lipase G, endothelial type)
- LPL (lipoprotein lipase)
- MOGAT1 (monoacylglycerol O-acyltransferase 1)
- MOGAT2 (monoacylglycerol O-acyltransferase 2)
- MOGAT3 (monoacylglycerol O-acyltransferase 3)
- MYO9B (myosin IXB)
- PCYT1A (phosphate cytidylyltransferase 1A, choline)
- PGS1 (phosphatidylglycerophosphate synthase 1)
- PITPNM1 (phosphatidylinositol transfer protein membrane associated 1)
- PLCB1 (phospholipase C beta 1)
- PLCB2 (phospholipase C beta 2)
- PLCB3 (phospholipase C beta 3)
- PLCB4 (phospholipase C beta 4)
- PLCD1 (phospholipase C delta 1)
- PLCD3 (phospholipase C delta 3)
- PLCD4 (phospholipase C delta 4)
- PLCE1 (phospholipase C epsilon 1)
- PLCG1 (phospholipase C gamma 1)
- PLCG2 (phospholipase C gamma 2)
- PLCH1 (phospholipase C eta 1)
- PLCH2 (phospholipase C eta 2)
- PLCZ1 (phospholipase C zeta 1)
- PLEKHM1 (pleckstrin homology and RUN domain containing M1)
- PLEKHM3 (pleckstrin homology domain containing M3)
- PLPP1 (phospholipid phosphatase 1)
- PLPP2 (phospholipid phosphatase 2)
- PLPP3 (phospholipid phosphatase 3)
- PNLIP (pancreatic lipase)
- PNLIPRP1 (pancreatic lipase related protein 1)
- PNLIPRP2 (pancreatic lipase related protein 2 (gene/pseudogene))
- PNLIPRP3 (pancreatic lipase related protein 3)
- PNPLA2 (patatin like domain 2, triacylglycerol lipase)
- PNPLA3 (patatin like domain 3, 1-acylglycerol-3-phosphate O-acyltransferase)
- PNPLA4 (patatin like domain 4, phospholipase and triacylglycerol lipase)
- PRKCA (protein kinase C alpha)
- PRKCB (protein kinase C beta)
- PRKCD (protein kinase C delta)
- PRKCE (protein kinase C epsilon)
- PRKCG (protein kinase C gamma)
- PRKCH (protein kinase C eta)
- PRKCI (protein kinase C iota)
- PRKCQ (protein kinase C theta)
- PRKCZ (protein kinase C zeta)
- PRKD1 (protein kinase D1)
- PRKD2 (protein kinase D2)
- PRKD3 (protein kinase D3)
- RAF1 (Raf-1 proto-oncogene, serine/threonine kinase)
- RAPGEF2 (Rap guanine nucleotide exchange factor 2)
- RASGRP1 (RAS guanyl releasing protein 1)
- RASGRP2 (RAS guanyl releasing protein 2)
- RASGRP4 (RAS guanyl releasing protein 4)
- RASSF1 (Ras association domain family member 1)
- ROCK1 (Rho associated coiled-coil containing protein kinase 1)
- ROCK2 (Rho associated coiled-coil containing protein kinase 2)
- SGMS1 (sphingomyelin synthase 1)
- SGMS2 (sphingomyelin synthase 2)
- SLC27A1 (solute carrier family 27 member 1)
- STAC3 (SH3 and cysteine rich domain 3)
- TNS2 (tensin 2)
- TRPC3 (transient receptor potential cation channel subfamily C member 3)
- TRPC6 (transient receptor potential cation channel subfamily C member 6)
- TRPC7 (transient receptor potential cation channel subfamily C member 7)
- UNC13A (unc-13 homolog A)
- UNC13B (unc-13 homolog B)
- UNC13C (unc-13 homolog C)
- VAV2 (vav guanine nucleotide exchange factor 2)
- VAV3 (vav guanine nucleotide exchange factor 3)
